Organism: Homo sapiens
Source: miEAA, GO Annotations indirect mature

microRNAs (3):
hsa-miR-124-3p, hsa-miR-204-5p, hsa-miR-125a-3p

microRNA set: ERBB2-ERBB3 signaling pathway (GO:0038133)
